Organism: Candida albicans SC5314
Source: Gene Ontology annotations
Aspect: biological process
Evidence codes: IBA biological aspect of ancestor; IEA electronic annotation

Genes annotated directly (1):
- CAALFM_C703840WA (CCR4-NOT core subunit): acts upstream of or within, IEA

Genes annotated directly: involved in, IBA (4):
- CAALFM_C602580WA (RNA exonuclease)
- CAALFM_CR09330CA (uncharacterized protein)
- MSU1 (Msu1p)
- SSD1 (mRNA-binding translational repressor)

Further genes annotated to more specific terms (53):
- MRT4 (Mrt4p)
- CAALFM_C112350WA (exosome catalytic subunit)
- CAALFM_C401020CA (uncharacterized protein)
- POP2 (CCR4-NOT core DEDD family RNase subunit)
- CAALFM_C402090CA (exosome non-catalytic core subunit)
- NOT3 (CCR4-NOT core subunit)
- CAALFM_C109070WA (poly(A)-specific ribonuclease)
- CAALFM_C102850WA (uncharacterized protein)
- DCP2 (decapping enzyme complex catalytic subunit)
- CAALFM_C106540CA (exosome non-catalytic core subunit)
- CAALFM_C403740WA (exosome non-catalytic core subunit)
- CAALFM_C209650WA (uncharacterized protein)
- RAT1 (ssRNA exonuclease)
- RRP6 (exosome nuclease subunit)
- CAALFM_C109790CA (TRAMP complex RNA-binding subunit)
- CAALFM_C305990CA (uncharacterized protein)
- RRP42 (exosome non-catalytic core subunit)
- CCR4 (CCR4-NOT core exoribonuclease subunit)
- SKI3 (SKI complex subunit tetratricopeptide repeat protein)
- LSM4
- CAALFM_C100330CA (CCR4-NOT core subunit)
- GBP2 (single-stranded telomeric DNA-binding/mRNA-binding protein)
- NAM7 (ATP-dependent RNA helicase)
- CAALFM_C106800WA (decapping nuclease)
- CAALFM_C700250CA (uncharacterized protein)
- CAALFM_C103370WA (polyadenylate-binding protein)
- CAALFM_C203550CA (uncharacterized protein)
- CAALFM_C400740WA (ribonuclease P/MRP protein subunit)
- PUF3 (mRNA-binding protein)
- EDC3 (Edc3p)
- CAALFM_CR06680CA (RNA helicase)
- NOT5 (CCR4-NOT core subunit)
- DOM34
- CAALFM_C404870CA (uncharacterized protein)
- GCR3 (Gcr3p)
- CAALFM_C101160CA (exosome non-catalytic core subunit)
- PAP1 (polynucleotide adenylyltransferase)
- CAALFM_C701190WA
- KEM1 (chromatin-binding exonuclease)
- SKI2 (SKI complex RNA helicase subunit)
- CDC39 (CCR4-NOT core subunit)
- CAALFM_C105420WA (uncharacterized protein)
- SBP1 (Sbp1p)
- CAALFM_C111900CA (uncharacterized protein)
- CAALFM_C112480WA (uncharacterized protein)
- CAALFM_CR05160CA (uncharacterized protein)
- CAALFM_C206660WA (exosome non-catalytic core subunit)
- CAALFM_CR02550CA (exosome non-catalytic core subunit)
- CAALFM_C209160WA (exosome non-catalytic core subunit)
- CAALFM_CR08930CA (uncharacterized protein)
- RMP1 (Rmp1p)
- PAN3 (Pan3p)
- RPB7 (DNA-directed RNA polymerase II subunit)

GO term: mRNA catabolic process
The chemical reactions and pathways resulting in the breakdown of mRNA, messenger RNA, which is responsible for carrying the coded genetic 'message', transcribed from DNA, to sites of protein assembly at the ribosomes.
Identifier: GO:0006402
Synonyms: mRNA breakdown; mRNA catabolism; mRNA degradation
Parent terms: is a RNA catabolic process; is a negative regulation of gene expression; is a mRNA metabolic process
Child terms with annotated genes: nuclear-transcribed mRNA catabolic process (54)
